# nasolacrimal duct obstruction

Organism: Homo sapiens
Source: Harmonizome dataset HPO Gene-Disease Associations
Set type: phenotype
Association: gene-phenotype associations by mapping disease genes to disease phenotypes
Measurement: association by data aggregation

any impediment or blockage of the paired channels leading from the lacrimal sacs to the inferior meatus of the nose, through which tears are conducted through the nasal cavity; may be either congenital or acquired; obstruction of the nasolacrimal duct leads to the excess overflow of tears called epiphora (Mammalian Phenotype Ontology, MP_0013451)

Genes (13):
- TP63 (tumor protein p63)
- FGF10 (fibroblast growth factor 10)
- PTDSS1 (phosphatidylserine synthase 1)
- EYA1 (EYA transcriptional coactivator and phosphatase 1)
- FGFR3 (fibroblast growth factor receptor 3)
- NOP10 (NOP10 ribonucleoprotein)
- FGFR2 (fibroblast growth factor receptor 2)
- PAX1 (paired box 1)
- CREBBP (CREB binding lysine acetyltransferase)
- TCOF1 (treacle ribosome biogenesis factor 1)
- FREM1 (FRAS1 related extracellular matrix 1)
- TFAP2A (transcription factor AP-2 alpha)
- CD151 (CD151 molecule (Raph blood group))

Link: http://compbio.charite.de/hpoweb/showterm?id=HP:0000579
